Organism: Danio rerio
Source: FishEnrichr library Phenotype GeneRIF Predicted zscore
Set type: genes predicted for the term from their co-expression with genes already linked to it

Genes (96):
- abcc6a (ATP binding cassette subfamily C member 6a)
- ackr3b (atypical chemokine receptor 3b)
- angptl2b (angiopoietin like 2b)
- anxa3a (annexin A3a)
- arf1 (ARF GTPase 1)
- canx (calnexin)
- cav1 (caveolin 1)
- cavin1b (caveolae associated protein 1b)
- ccdc80 (coiled-coil domain containing 80)
- ccl25b (C-C motif chemokine ligand 25b)
- cd2ap (CD2 associated protein)
- cemip2 (cell migration inducing hyaluronidase 2)
- cfl1l (cofilin 1 (non-muscle), like)
- cldnb (claudin b)
- cnn2 (calponin 2)
- col12a1b (collagen, type XII, alpha 1b)
- col18a1a (collagen type XVIII alpha 1 chain a)
- col1a1a (collagen, type I, alpha 1a)
- col1a1b (collagen, type I, alpha 1b)
- creb3l2 (cAMP responsive element binding protein 3 like 2)
- ctsk (cathepsin K)
- dlx3b (distal-less homeobox 3b)
- dusp6 (dual specificity phosphatase 6)
- efemp2a (EGF-like fibulin extracellular matrix protein 2a)
- enpp2 (ectonucleotide pyrophosphatase/phosphodiesterase 2)
- entpd1 (ectonucleoside triphosphate diphosphohydrolase 1)
- erbb3a (erb-b2 receptor tyrosine kinase 3a)
- fgfr1a (fibroblast growth factor receptor 1a)
- foxq1a (forkhead box Q1a)
- foxq1b (forkhead box Q1b)
- fzd2 (frizzled class receptor 2)
- gli1 (GLI family zinc finger 1)
- gli2a (GLI family zinc finger 2a)
- gna12a (G protein subunit alpha 12a)
- grhl1 (grainyhead like transcription factor 1)
- grna (granulin a)
- havcr1 (hepatitis A virus cellular receptor 1)
- hmgcs1 (3-hydroxy-3-methylglutaryl-CoA synthase 1 (soluble))
- ifi30a (IFI30 lysosomal thiol reductase a)
- ism1 (isthmin 1)
- itga6b (integrin subunit alpha 6b)
- itgav (integrin subunit alpha V)
- itgb3a (integrin subunit beta 3a)
- jag1b (jagged canonical Notch ligand 1b)
- jag2b (jagged canonical Notch ligand 2b)
- jupa (junction plakoglobin a)
- kitlga (kit ligand a)
- klf2b (KLF transcription factor 2b)
- klf6a (KLF transcription factor 6a)
- krt8 (keratin 8)
- lum (lumican)
- mafba (MAF bZIP transcription factor Ba)
- mmp11b (matrix metallopeptidase 11b)
- mmp14a (matrix metallopeptidase 14a (membrane-inserted))
- mmp14b (matrix metallopeptidase 14b (membrane-inserted))
- mmp2 (matrix metallopeptidase 2)
- mpeg1.1 (macrophage expressed 1, tandem duplicate 1)
- myh9a (myosin, heavy chain 9a, non-muscle)
- myo1cb (myosin Ic, paralog b)
- myo1ea (myosin IEa)
- myo5b (myosin VB)
- net1 (neuroepithelial cell transforming 1)
- notch2 (notch receptor 2)
- notch3 (notch receptor 3)
- nqo1 (NAD(P)H dehydrogenase, quinone 1)
- ntn2 (netrin 2)
- ntn5 (netrin 5)
- opn5 (opsin 5)
- osr1 (odd-skipped related transcription factor 1)
- pak2a (p21 protein (Cdc42/Rac)-activated kinase 2a)
- pard6gb (par-6 family cell polarity regulator gamma b)
- piezo1 (piezo type mechanosensitive ion channel component 1 (Er blood group))
- pkp2 (plakophilin 2)
- plin6 (perilipin 6)
- plod1a (procollagen-lysine, 2-oxoglutarate 5-dioxygenase 1a)
- ptgs2a (prostaglandin-endoperoxide synthase 2a)
- rgs2 (regulator of G protein signaling 2)
- runx2b (RUNX family transcription factor 2b)
- slc26a2 (solute carrier family 26 member 2)
- smad1 (SMAD family member 1)
- sox9b (SRY-box transcription factor 9b)
- sparc (secreted protein, acidic, cysteine-rich (osteonectin))
- spint1a (serine peptidase inhibitor, Kunitz type 1 a)
- srgap2 (SLIT-ROBO Rho GTPase activating protein 2)
- st14a (ST14 transmembrane serine protease matriptase a)
- tfap2c (transcription factor AP-2 gamma (activating enhancer binding protein 2 gamma))
- tnfrsf1a (tumor necrosis factor receptor superfamily, member 1a)
- tp63 (tumor protein p63)
- twist3 (twist3)
- upk3b (uroplakin 3b)
- vclb (vinculin b)
- wls (Wnt ligand secretion mediator)
- wnt3a (wingless-type MMTV integration site family, member 3A)
- wnt5b (wingless-type MMTV integration site family, member 5b)
- yap1 (Yes1 associated transcriptional regulator)
- zeb2a (zinc finger E-box binding homeobox 2a)

Gene list: disaccharide biosynthetic process
